Organism: Drosophila melanogaster
Source: Alliance of Genome Resources disease annotations
Evidence codes: IEA electronic annotation

Associated genes (1):
- cert (ceramide transfer protein): implicated via orthology, IEA based on CERT1 (Hsa) | implicated, CEC (P{cert.S149L}unspecified) PMID:36976648

Disease: autosomal dominant intellectual developmental disorder 34
An autosomal dominant intellectual developmental disorder that has material basis in an autosomal dominant mutation of the CERT1 gene on chromosome 5q13.3.
Identifier: DOID:0070064
Synonyms: autosomal dominant mental retardation 34; autosomal dominant non-syndromic intellectual disability 34; CERTRA syndrome; intellectual disability, autosomal dominant 34; MRD34; NEDHSF
Parent terms: is a autosomal dominant intellectual developmental disorder
